T-cell immune regulator 1 (TCIRG1)
Therapeutic Target Database, clinical trial target

Gene: TCIRG1
Synonyms: Vacuolar proton translocating ATPase 116 kDa subunit a isoform 3; V-ATPase 116 kDa isoform a3; TIRC7; TCIRG1; T-cell immune response cDNA7 protein; Osteoclastic proton pump 116 kDa subunit; OC116; OC-116 kDa
Function: Part of the proton channel of V-ATPases. Seems to be directly involved in T-cell activation.

Drugs by highest clinical status
Phase 1: RP-L401
